# DND-41 (part 2 of 2)

Organism: Homo sapiens
Source: Harmonizome dataset COSMIC Cell Line Gene Mutation Profiles
Set type: cell line
Association: gene-cell line associations by mutation of gene in cell line
Measurement: gene mutation by data aggregation

cell line derived from haematopoietic_and_lymphoid_tissue (Cancer Cell Line Encyclopedia)

Genes, continued:
PHYHIPL, ANKRD40, COL17A1, DAB1, BMP3, CBS, CCT5, NFKBIB, ATP1A3, IL32, FLNB, KPNA6, BNC2, ATP13A5, DBX2, RIMS2, TIAL1, CCSER2, MEIS2, RBM10, SRGAP3, CMTM6, SELE, ANP32CP, TEP1,
TSPEAR, EGFR, FMR1, CDKN2D, RAPH1, MYO1A, MAGI2, WDR35, TMEM235, TM6SF2, ZNF239, CCR1, ERCC6, RBM38, PSMB8, ADAMTS17, NPR2, COL4A4, PCDHA5, RIN2, SLC25A16, MUC16, ITGB7, BEGAIN, HOXB3,
DHRS2, SART3, MTMR3, PRUNE2, WLS, CACNG2, LRRTM2, ALMS1, ARHGAP11A, NCAN, SLC71A1, MYL12A, MINDY2, TMX1, CDK12, SRSF5, CEL, PTPN3, ZBTB43, DHCR24, RPS6KB2, SNPH, ZNF510, FBXW11, FANCL,
EIF4A3, COQ5, PSMG2, ZMAT1, BCORL1, MBTD1, ORAI1, CDHR1, ARHGAP21, ZBTB12, TCP10L2, AARS1, ZNF404, CHTOP, ZBTB39, ZFAND5, SDHA, ARHGEF40, EFR3A, INPP4A, IDH3G, ZNF160, MYH4, SACK1H, ZNF384,
ALAS2, SRF, DPP3, SCNN1G, ZNF518A, STXBP1, CAPN3, KRT31, SH3RF3, KRT20, NMRK1, EPG5, APOL6, NCAM1, PLIN3, GAS2L2, ADARB2, PCDH7, PRKCI, SLC8A2, GCLC, SECTM1, DPM3, GGNBP2, OR2S2,
NRARP, PHF7, ZNF574, MLLT6, MAPKAPK2, TULP1, MEF2D, MAPKAP1, FRMPD4, MYH6, LDHD, SIAH2, TMEM187, PRRC2A, UHRF1, SHANK3, ERLIN1, CYP4F3, SAMM50, DDX39B, GNA11, CAPN15, UACA, MIOS, ASCL3,
FHDC1, FIGN, CCDC175, AKAP11, H3C13, EXOSC7, USH1C, CDK5R2, TLE3, THBS3, TMEM234, SLAMF1, CXXC4, KCNC1, SNX32, WNK1, CACHD1, ZFP36, ELF2, ANO7, LAIR2, RUNX3, WDR72, MATR3, MAP4,
RBMX, CD1C, ATP9A, MTA1, PLA2G4D, WDR82, SNRPA1, SIX3, CCDC134, RCC2, IL7R, UBE2QL1, CLCN6, INPP5D, PSMB9, EWSR1, CHCHD1, KCNA3, ARHGEF33, CFTR, ZW10, NRP1, TENT4B, GMEB2, IRS1,
TSPAN14, LRRN2, HSD17B7, KCNH6, SBF1, ITPKC, TENM2, IQSEC1, GBP2, TLR7, TSPAN32, NEB, OPN1SW, ZC3H6, ZNF540, HOXA10, VWA3B, CLK1, DCAKD, SHCBP1, SLC39A11, CAPZA2, HRNR, AMIGO1, SPI1,
MYO1C, MLPH, MC1R, DTX4, PCDHA12, LRFN4, RNF10, IKZF2, TAOK3, SCG2, SLC24A2, NFIA, RPS26, WDR33, HIPK1, ATXN2, TFAP2A, MYO9A, ANK3, REPS1, JUP, PLEKHA6, SLC4A8, ZSCAN2, IDUA,
GIPC1, CDH18, PLCL1, SOX21, SHROOM2, PCDH9, TEKT5, WDR49, RNF113A, FRY, WFS1, ARMC1, STAU1, ITPKB, BEND3, ATXN7L2, ELL2, CUL2, PHF19, ASPRV1, SMG6, KALRN, FSBP, CLEC16A, DENND4B,
FAF1, CST9, PSMD4, GLI3, ATP5F1A, TRAK2, GTPBP3, ARRDC5, DPP4, LARGE1, MAST1, CLDN22, GJC1, PTTG1IP, FBXO10, WWP1, AIP, NCR3LG1, CRACD, KDM1B, DTX3L, DCD, BMPR2, FOXC1, MED13L,
THOC2, AVL9, TTC27, COQ8B, FOXD2, AGAP3, CYP4F8, RNMT, REST, TOX2, SND1, DHTKD1, CEP135, DYNC2I1, TPGS2, GPR142, SPTA1, HIC1, BTG1, PHACTR2, GLUL, SLC23A1, CHD7, BRINP2, GIMAP8,
RASL10B, CYP4X1, STYXL1, FAM13B, ANKRD12, TRIM16, MRPL39, ITGB2, SH2B1, ASGR2, XCR1, RORB, HNRNPH3, HNRNPH2, EIF2AK4, SPATA31D4, ARF6, EPRS1, DACH1, TTN, NUDT1, HOXD10, PARP8, TSC2, PITX2,
STXBP2, GRIA4, UBE3A, PAQR9, GRK6, NSRP1, ATP2A3, MYO1G, CRK, TRNAU1AP, DDX20, TMEM59L, RYR2, NDST2, ABR, ANKRD17, TBC1D2B, ZNF562, TCF12, PROX1, CACNA1S, CEP250, MYOM2, H4C13, ARHGAP24,
LARS2, HSPA1L, RTN3, ADCY8, GAB3, MAPK6, SIK1, TAF8, MSL1, GLDN, ZNF69, SLC6A4, SRSF10, MMP16, COL5A2, ZFHX3, TMEM25, GPR156, CTCF, PARD6B, NUP210, USP6NL, ZNF705G, GANAB, RAB6B,
MBD6, CASP8AP2, FAM219A, ZNF333, FPGT, SSR1, ADAMTSL3, FSD1L, TEX10, ABCF2, SPTB, CEBPB, SPATA2L, CFLAR, TMEM131L, RTEL1, EIF3B, AIMP2, PDZD2, CPOX, ZP2, PCYT2, HOXA13, CCDC120, N4BP2L2,
LTA, PALM3, DARS1, PCSK9, IFITM1, NFRKB, PRSS48, CDC25B, ATXN7L1, NECTIN1, ASB15, PSMD5, ABCB9, IGFN1, RBM26, TOPBP1, ANKRD30B, ZMYND8, GRM7, DLX1, DOCK6, DNTTIP1, FBXO15, NEK8, CARD14,
ZNF106, UBE2Z, ANKRD44, BUB1B, PROCA1, RHBDD3, TWIST2, PCDHGA6, SLC3A1, EHHADH, TAPBP, DPM2, NBEA, CTSC, SLC18A1, SLFN5, RPH3A, CRYZ, TCF4, SCAF4, CDH16, ZEB1, NME4, SGPL1, MAF,
CYP11A1, SP4, FCSK, HMGCLL1, ISM1, ZNF584, BCL9L, NTN3, TTC31, STAG1, CDC42BPG, CIDEC, PLEKHG4, SEC24A, SALL4, ENOX2, FUBP1, SRSF3, SLC12A7, LRRC4C, HNRNPR, MAK, JAML, TMEM184A, ACBD4,
BCOR, HNRNPAB, EVC2, COL25A1, C1QTNF12, CELSR2, TMC6, SLK, DUSP13B, RNF123, GSK3A, MYH14, CSDE1, RIC1, SOX6, SLC3A2, GPR151, KAT6A, SPNS1, ZCCHC7, ETV6, ANO8, LILRA1, SMARCA2, DCDC2B,
RABGGTB, CAMSAP2, H2AC16, EDN3, OTX2, ZNF250, HGSNAT, GBP4, FXYD6, LRRIQ1, COL6A5, GLI2, IGSF9B, PRPF8, BRMS1, ZBTB20, MDP1, NECAB3, LHFPL3, OR5H15, LTK, KAT6B, RAPGEF6, DLEC1, FOXF1,
NBN, ELP4, LRRK1, PRICKLE4, U2AF2, ACSF2, REV3L, LTF, FOXP1, DYNC1H1, STEAP2, RBM42, PIGO, CRISP3, BCL2L10, ZC3H4, PCYT1A, TMPRSS11D, POTEA, HNRNPC, SLC9A3, CARHSP1, RUNX1, PIGQ, ANKRD31,
ACKR5, C1QL2, RBM39, NOL7, WNT5A, SHD, NFATC4, CDCA7L, IPO7, SLFN11, SEMA5A, OGFOD1, SLCO5A1, HOXC9, PAPPA, ZNF814, NR3C2, SOX5, ADSL, TRPC7, GPR171, TUBB1, PSKH1, NCLN, G3BP2,
SHTN1, IGF1R, ID2B, TRIO, CELF4, SYNM, ABI1, MYO5C, EPC2, ANKFN1, NOVA1, RIOK1, IKZF4, SLC9A6, PTPN23, FAT4, ABHD15, THUMPD3, RAB2A, NOL6, RELCH, CLIP1, H2BC3, COL11A1, SEC31B,
MRE11, ZC2HC1B, TAAR1, TRIM46, RTTN, ZNF70, UBE2T, FAM8A1, FZD4, CPEB2, GRIA3, E2F1, KHDRBS1, ZNF711, PLIN2, MAGI3, EIF4G3, AMD1, CLCNKB, RNF149, PRPF3, ABCC8, ADCK5, CHD6, PTPRCAP,
ASTN1, GK, EMX2, LMBR1, NALCN, BRCA2, DRD2, KANK2, STAMBPL1, ZCCHC2, OR52B4, ZBTB26, CIRSR, GLYCTK, LRPPRC, SNX27, NUP205, MOB4, SYTL4, SMARCB1, RGS14, HSD3B1, TRADD, SLC35F3, NF1,
SGO2, LPA, TOP2A, CNPPD1, RBM12B, CCDC27, PHKA1, RNF216, CNP, NIPBL, MAP3K20, CD300C, PALB2, USP39, TMEM139, HYDIN, PSMD3, JPH1, SLC29A2, PIGG, ZNF207, FOXR2, DDB1, CNOT6, FZD2,
NEXMIF, SYS1, RPS6KA6, LIN54, AP3D1, SEC16A, GRIP1, SLC9B1, AHDC1, OR6C65, COL6A2, ATOSA, MTPAP, PRDX1, SCAF11, ACO2, MID2, EIF1, VARS1, CFL2, HEMGN, APBB3, TCTN3, LINGO2, HHIPL2,
NUP214, MED29, YWHAZ, HIPK3, TRMT112, PKHD1L1, SDAD1, ARHGEF26, PTDSS1, PPP1R26, UGT1A10, CCDC92, PPOX, DTNB, ZSWIM5, TREML4, FAM193B, KRT26, CNNM4, HIC2, HAND2, DDI1, ZNF786, LINGO1, SOS1,
TREX1, ANKS4B, PTGDS, ERBB2, MTSS1, SRP14, NIN, DLL3, PLEKHD1, DIMT1, PIK3R5, ATP13A2, UTRN, DICER1, SETDB1, SEMA7A, ARID1A, CENPB, SFRP1, NPR1, GPANK1, CLK2, OR10K2, TTC9C, RIMBP2,
MXRA8, FCGRT, PUM2, CPT1B, POM121L4P, CPEB4, SP6, KRT85, CD2BP2, CABIN1, STAT5B, OPLAH, NRIP3, MED24, OGA, ZNF648, TBC1D10A, NONO, CSTF3, PLCB3, MOXD1, PLD2, PLCD3, PRAMEF11, TRPM6,
BCL9, PAK6, CYP3A5, DISP2, ZNF84, RPS27L, HELZ2, APOA4, CYP2A7P1, HK2, BMP1, SYT13, TMEM121B, LATS1, ZIC3, NFKBIA, MAPK8IP1, NFKB1, PITPNM2, THRA, LAT, TSPYL2, IGSF10, CFAP45, SCARA3,
LAMP2, FOXA3, IGLL5, GALNT13, BICDL1, FLYWCH1, ADGRB2, VARS2, ITGA7, PPP1R12A, TRIM27, SCRIB, OR1G1, CD164L2, CDH20, FDPS, BRPF1, SF1, PELI1, CDKN2A, ASPHD1, RGS3, NLRP10, SASH3, RFPL1,
ZNFX1, KCNK4, CASD1, PCDHGB4, CDC25A, CDK5RAP1, NBR1, PSTK, APPL2, HOXC6, ATRNL1, CLDN7, KIF20B, GAPDH, COX6B2, SALL2, ADAMTSL2, EXD1, WHRN, PLEKHH2, ZNF804A, KHDC4, PARP6, EFCAB5, GTF2IRD2B,
ZRANB1, RAB3GAP2, GRIA2, SYNCRIP, AGBL5, TRNT1, MYBBP1A, DENND10, PEX6, UBAP2L, DUSP16, DNAJB5, MFN2, STARD8, BCR, LPCAT2, ZNF90, PRDM10, PLK3, LONRF1, YTHDF1, TKFC, TMEM150B, NGF, POLK,
PTPN6, COL14A1, GIMAP4, DOT1L, SGSM3, EHMT1, ZBTB10, HMGCS1, ZNF292, DDIT3, HLA-DRB1, PTCHD4, SPAST, SVEP1, ENTPD2, XYLT1, TWIST1, DNAJC4, OTOGL, PTPRZ1, LCOR, AP2A1, RPP30, SERTAD2, ZNF48,
DCLRE1B, PAFAH2, SLC60A2, PPP4R3B, GGCX, SENP3, TAP1, KRT5, UBE2W, KCNQ1, ATP6V0A2, PCDHB12, RBMS3, C1RL, ENAM, IGHMBP2, MTMR14, GLG1, HSP90AA1, SLC2A12, FNIP2, DNAJC18, USF2, ZNF431, ANKRD28,
GPRIN2, SOBP, P2RY2, CD72, ZNF660, NAPEPLD, NRG2, NPTX2, RTL9, ADGRL3, SH3YL1, ARRDC2, FPR1, GNB1L, UQCRC2, DOCK4, IL6R, MANBA, KLHL5, HERC1, ATAD5, ADGB, ZNF513, RHOXF1, SEMA3G,
DDX19B, FAM187B, RAD54L2, ARHGAP5, PCSK5, FREM1, PSMC4, DMWD, GM2A, INTS5, NOL10, ZC3H12C, RAPGEF1, PLXND1, SPAG17, CPE, UBE2I, CXXC5, CHD1, ACCS, ZNF142, ADAMTS20, PNPLA7, FASTKD2, HNRNPDL,
SERPINH1, ADPGK, OSR2, MYT1, HOMER1, ZNF780B, NXNL2, SUCNR1, SLC22A9, LAG3, VPS36, TMEM176B, CEP295, RCOR3, DRAM2, SPOCD1, DNAJC8, FLII, TNRC6A, CSNK1D, SETX, MYO18A, RBM6, ESR1, TOP1MT,
MARCKSL1, VPS13C, TTC16, PTPRJ, OR10K1, MRPL4, TRPM4, RAG2, SLFN13, PTGER2, TAAR2, TTLL11, UHRF2, PRMT7, VPS50, WIPI1, RNF217, TNFSF13B, VAMP8, MEIS1, SKOR1, NEK11, CCHCR1, KCNJ3, TAGAP,
CCT8, CLIP2, TTC33, HSDL2, MEF2C, RAP1B, HEYL, RPA2, SOS2, FUS, BTBD19, DCAF4L1, RUSC1, ZBTB2, ARL2, IBTK, USP38, INO80E, MBNL2, CLIP4, OC90, NKD2, DUSP5, GFUS, SCN9A,
H2AC6, IPO13, MAP2K1, PCDH17, KRT33B, COL11A2, RYR1, IQCN, TSC22D1, SRPRA, SCN1A, CDC6, BTBD7, MAGED1, XKR6, DOHH, PCDHB8, TAF4, FAP, EXT2, PRDM1, IFT172, FXR1, CPAMD8, SLC25A45,
DDX56, ATP2B1, TRIP12, TRIM13, PHF3, MAVS, EPHX3, TLR9, DOCK9, HOXC11, GASK1B, NOSIP, PFAS, EXPH5, PARP10, USH2A, STAB1, SCLY, MUL1, ACAD10, NRXN3, GRK3, AKAP4, FANCE, RPS11,
BTD, DAZAP2, NR1D1, LRP4, CYP2W1, ADGRB3, PCNX3, HLA-C, CKM, ZNF74, VIRMA, SLC49A3, CDK14, TUBA1C, MYBL2, OR1C1, CCDC150, FHL1, NEU1, STARD10, DNAH1, MYH1, KCNJ5, TTC3, ASPSCR1,
TMEFF2, NECTIN2, REG3A, BCL11A, LTBP3, TTC38, SLAMF7, LILRA6, KLHDC7A, PSME3, ZNF324B, RNF17, CISH, AFAP1L1, DDX52, TOP1, ZSCAN32, UPF1, CCDC88C, SPATA31D1, RAP2A, RBFOX1, CRB1, SCRN3, XKR5,
GALNT10, CLSPN, KIAA0232, WDFY4, RPS6KL1, YTHDF2, FAM90A20, ZNF800, IGDCC3, RNF41, SP7, AHCTF1, GON4L, ATAD3C, KMT2D, MEGF8, CMYA5, PHRF1, MACF1, ZNF571, DSCAM, DCC, ZNF773, SMC1B, SPACA7,
CACNG4, SERINC5, SACS, ADAMTS15, RAB3IL1, GALNT7, PHF6, GRIK5, GNL1, NHSL3, LMBRD1, CCAR1, EXT1, DOCK7, NOP16, N4BP2, ZNF831, CATSPERB, GAPVD1, COQ8A, CDH6, LHX9, MID1, DPEP1, MTM1,
HOXB4, CNTROB, MIF4GD, SHROOM1, ZBED4, OMD, ZC3H14, CCT6A, CLDN8, RNF31, ZNF354C, NCOA1, SLC25A42, ZFP2, SLFN12L, MTHFD1L, TM9SF1, ZSCAN4, NR4A2, IL13, DEFA6, SP3, GOLGB1, GCK, RBBP4,
KLHL24, TFDP1, LRRC36, HOXD8, HCFC2, BCAR3, PCDHA8, TNS2, EAPP, RHBDF1, XRN1, KMT2A, PHF2, GPRASP1, ITGB6, LRRC56, CDH8, DUS1L, NXF1, FOSB, CEP290, PLXNB2, IL17D, PRKCQ, PCLO,
PDE4DIP, PCOLCE, NR2C1, LAIR1, CKAP4, CRTC3, TNXB, ADAMTS6, ASIC4, HACL1, FBXL6, OR10H1, HOXA9, HOXB8, LDB2, ADAM22, PCDH18, SIMC1, STRN3, MOV10, CACNG6, ZFP64, BAHCC1, COX7A1, KCNH1,
SH3BP5, HOXA5, RAB39B, KISS1R, MAP4K2, ZNF217, RBM44, LCORL, GARNL3, ARID5B, ZNF26, SREBF2, SLCO4A1, NFAT5, MTMR4, NCKIPSD, BAD, ZC3H7B, FOXRED1, ERICH6, POFUT1, ATP8A1, LUZP1, CRIP2, POLD1,
IRF2BPL, TNIK, CRTC1, CSNK1A1, MRTO4, KRTAP10-9, KCNJ9, FNBP1L, SLC44A2, ZP1, PLXNA3, QARS, CR2, PBRM1, CATSPERG, STON1-GTF2A1L, GTF2IRD1, IRS2, NTN1, KCNA1, SREBF1, PPP2R5A, IL4R, DCLRE1A, OCA2,
LLGL2, MUC6, PCDH15, TENT5C, RNF11, ATG3, BLOC1S1, HNRNPUL1, KSR1, FLNA, ST6GALNAC1, HECTD2, PLEKHH1, ZNF253, TBKBP1, BUD13, NEFH, RIPOR2, ELFN2, LRRC37A2, HOXC4, PABPC4, NAP1L3, PAK3, TRIM22,
CPEB1, RFX1, SEC14L3, SERPINA9, AK2, KDM5B, HSP90B1, LIMA1, SYNGR1, USP34, FANCD2, TRPV6, ZSCAN30, RC3H2, CENPT, CCDC110, ATG9A, CSNK1G2, FAM135B, HS6ST2, PCDHGA1, LYPLA2, BAZ1A, AIRE, P3H1,
SCUBE3, OR10AG1, HOXC10, CCDC122, UGT1A8, ZNF281, GGA1, SENP5, TDRD5, ALPK1, ZBTB4, SCO2, HECW2, GRIN1, KIF15, PSMC1, UNC80, RBM14, MICAL3, SLITRK4, CWC22, PARP14, ZBTB21, DNAAF1, TOMM40L,
ASXL1, FNDC1, NEFM, CDH24, VPS13D, FBXW5, CPS1, ESPL1, MRGPRX2, CDHR5, WNT3, MTF2, HLA-E, CHD4, MPP3, ARHGEF2, STAG3, FCHO1, TNFRSF10A, ADRB1, URB2, PFKFB2, NUCB2, EID3, RAD21,
STC1, NFATC2, ESRRA, MARF1, KCTD21, MZT2A, KAT8, CDKL1, BTK, MAP3K19, APC, CPSF6, GRIN3A, L3MBTL1, GPI, MX1, ABCF1, CPSF4, ZSWIM6, FIBP, SLC39A13, ABCG4, HBS1L, DDX19A, GPR85,
PKP2, WNK3, MUC5B, CPNE7, AGBL2, MAPK3, DDX17, WDR20, RPS3, PRIM1, RUNX2, FAM120A, EEF2, URM1, GPR179, JUND, TMEM60, PDLIM2, RANBP2, ELAPOR2, OSBPL6, VPS54, CILP, TRIM32, ADGRV1,
BROX, SSTR2, PPP3CA, TMED2, TEX15, KRTAP12-2, VSIG10L, MECP2, NLK, PKD1L3, ATRX, ZC3H13, MYO3B, DHRS7, BCLAF1, PIGZ, GATAD2B, KCNB2, CACNA1B, SERPINB6, NNAT, NUP210L, SMC6, GEN1, RASGRP2,
THADA, EEF1G, ZNF672, SLC22A5, GCKR, CTPS2, DNAH10, NMRAL1, TFAP2E, AKT3, HSPA4L, DLX6, ZBTB18, SCNN1B, OR10A4, PFKP, SGCG, ZNF516, RPGRIP1L, ASXL3, OGDH, TMCC2, SSTR1, TTLL9, LMBR1L,
CKAP2L, NPEPL1, PIM1, OAZ2, SEMA6C, ZNF608, ITSN1, EMD, TRIM2, ZNF205, CTRL, GCN1, FBXO38, GJA8, DLG3, SYNJ1, RHBDF2, ZZEF1, SLC30A6, LCT, SCAF8, BTAF1, IGHV1OR21-1, MLLT3, GHSR,
SPRY2, ESRP2, COG8, AGRN, NTN4, ACVR2B, KRTAP6-1, KCNC3, KLHL25, PCF11, NAP1L4, CAPN10, TRPM3, FAH, MARK1, FMOD, CHI3L2, POC5, COL1A1, ADAT1, PURA, SLITRK5, RAB5B, UFSP1, FLVCR2,
FEN1, DRC12, ZEB2, STOX2, PHF20L1, NR2F2, ALDH16A1, OTUD6B, TBC1D8, NAA16, RBM12, MYH13, PLA2G4F, ELANE, VCL, CUX2, POU4F1, ZNF443, CACNA2D3, PGM1, GP2, APBA2, GAS6, PPFIA3, ATXN2L,
HECTD1, CCR8, PCGF3, NOP56, GPX5, BICD1, RC3H1, MIER3, SLC44A1, WTIP, NFASC, TLN1, CHD8, ADNP, OR11H6, EPB41L3, SBNO2, MAN2B1, ALK, SCN5A, FSTL5, RELL2, GCNA, ZFYVE9, FAM177A1,
SCN2B, HS6ST1, HES1, PIKFYVE, ACTB, PADI4, SUPT6H, FKTN, CAD, RPRD2, SLC4A7, KMT2C, ALPK2, DMTF1, PHF8, TRHDE, TNFRSF19, MCCD1, HDAC1, CARD10, CNTNAP3, IFIH1, FILIP1, TMEM161A, ACTC1,
MTIF2, USP9Y, TBC1D8B, AMDHD1, COG4, FLG2, RET, ABHD4, P4HB, RXRB, SLC22A16, LIAS, LHX6, DHODH, SCN2A, TRIM28, GDPD4, LRRC31, PCDHB13, CDC42BPA, LTB4R2, RANBP6, STX5, TPSG1, CDH23,
ADCY9, SEC24B, ID2, IBA57, OR4E2, ERBIN, NELFE, ARMC6, TNFRSF12A, CLTCL1, TJP1, LRPAP1, SEMA3F, AIFM3, CD1B, BARHL1, HSPA4, SRGAP2, IFI27L1, ADGRB1, ZDHHC21, SVIP, KDM7A, ZBTB7A, LRP1B
